Organism: Saccharomyces cerevisiae S288C
Source: Alliance of Genome Resources disease annotations
Evidence codes: IEA electronic annotation

Associated genes (3):
- HMG1 (hydroxymethylglutaryl-CoA reductase (NADPH) HMG1): marker via orthology, IEA based on Hmgcr (Rno)
- HMG2 (hydroxymethylglutaryl-CoA reductase (NADPH) HMG2): marker via orthology, IEA based on Hmgcr (Rno)
- MIP1 (DNA-directed DNA polymerase gamma MIP1): implicated via orthology, IEA based on POLG (Hsa)

Disease: premature menopause
An ovarian dysfunction that is the loss of normal ovarian function before age 40.
Identifier: DOID:10787
Synonyms: menopause praecox
Parent terms: is a ovarian dysfunction
